Organism: Homo sapiens
Source: DGIdb

Targets (15):
- ANXA1 (annexin A1): NCI
- ITGB2 (integrin subunit beta 2): NCI
- KCNJ5 (potassium inwardly rectifying channel subfamily J member 5): TTD
- KCNT1 (potassium sodium-activated channel subfamily T member 1): TTD
- KCNT2 (potassium sodium-activated channel subfamily T member 2): inhibitor; GuideToPharmacology, TTD
- PLAUR (plasminogen activator, urokinase receptor): NCI
- PLD1 (phospholipase D1): NCI
- PRKCA (protein kinase C alpha): DTC
- PRKCD (protein kinase C delta): DTC
- PRKCE (protein kinase C epsilon): DTC
- RASGRP1 (RAS guanyl releasing protein 1): DTC
- RASGRP3 (RAS guanyl releasing protein 3): DTC
- TRPV4 (transient receptor potential cation channel subfamily V member 4): activator; GuideToPharmacology, TTD
- VAV1 (vav guanine nucleotide exchange factor 1): NCI
- VCAM1 (vascular cell adhesion molecule 1): NCI

Compound: PHORBOL 12-MYRISTATE 13-ACETATE
